Organism: Homo sapiens
Source: GenCC gene-disease validity submissions

Genes (1):
- MYBPC3 (myosin binding protein C3): definitive (autosomal dominant, Ambry Genetics); strong (autosomal recessive, Ambry Genetics); strong (autosomal dominant, Labcorp Genetics (formerly Invitae)) PMID:17937428 PMID:19151713; definitive (autosomal dominant, G2P) PMID:7493025 PMID:12707239

Disease: hypertrophic cardiomyopathy 4
Identifier: MONDO:0007268
